# Spondylitis

Organism: Homo sapiens
Source: Harmonizome dataset DisGeNET Gene-Disease Associations
Set type: disease
Association: gene-disease associations curated from genetic association studies
Measurement: genetic association by data aggregation from genome-wide association and other genetic association studies

Genes (18):
- ACAN (aggrecan)
- ALB (albumin)
- CD6 (CD6 molecule)
- CDA (cytidine deaminase)
- HLA-B (major histocompatibility complex, class I, B)
- HLA-C (major histocompatibility complex, class I, C)
- IFNG (interferon gamma)
- IL1RN (interleukin 1 receptor antagonist)
- IL23R (interleukin 23 receptor)
- IL4 (interleukin 4)
- IL6 (interleukin 6)
- MICA (MHC class I polypeptide-related sequence A)
- NINL (ninein like)
- NPPA (natriuretic peptide A)
- SMUG1 (single-strand-selective monofunctional uracil-DNA glycosylase 1)
- SOST (sclerostin)
- TNF (tumor necrosis factor)
- VCAN (versican)

Link: https://www.disgenet.org/browser/0/1/0/C0038012
